Regulator: AKAP17A (A-kinase anchoring protein 17A)
Species: Homo sapiens
Database: RegNetwork

Targets (5):
- CCDC85B (coiled-coil domain containing 85B)
- MDFI (MyoD family inhibitor)
- NINL (ninein like)
- SRSF1 (serine and arginine rich splicing factor 1)
- ZRANB2 (zinc finger RANBP2-type containing 2)
